Organism: Homo sapiens
Source: Enrichr library BioPlex 2017
Set type: proteins that physically interact with the named protein or belong to its complex
Resource: http://bioplex.hms.harvard.edu/

Genes (33):
ACTB, ACTBL2, CCDC106, CCHCR1, CDC6, CRTC3, CUX1, DDX42, ERI1, FAM216A, FOXJ2, GTF2IRD1, KAT14, KAT2A, KAT2B, MAGEA4, MAGEA9B, MAGEB10, NCOA2, NRIP1, PES1, PHF8, PKN1, POTEF, POU2F1,
QSER1, RPS4X, SATB2, SLF1, TADA3, TPM2, YEATS2, ZZZ3

Gene list: MAGEA10
